Gene set: Thalassemia Minor
Species: Homo sapiens
Database: Harmonizome dataset DisGeNET Gene-Disease Associations
Link: https://www.disgenet.org/browser/0/1/0/C0085578
Set type: disease
Association: gene-disease associations curated from genetic association studies
Measurement: genetic association by data aggregation from genome-wide association and other genetic association studies

Genes (16):
CACNA1H CAD CD177 CRP DHODH EPO HAMP HBA1 HBA2 HBB HFE LCN2 SERPINE1 TFR2 TFRC UMPS
